hyperphosphatasia with impaired intellectual development syndrome 2
Homo sapiens, Alliance of Genome Resources disease annotations

A hyperphosphatasia with impaired intellectual development syndrome that has material basis in compound heterozygous mutation in the PIGO gene on chromosome 9p13.

Identifier: DOID:0070434
Synonyms: GLYCOSYLPHOSPHATIDYLINOSITOL BIOSYNTHESIS DEFECT 6; GPIBD6; HPMRS2; HYPERPHOSPHATASIA WITH INTELLECTUAL DISABILITY SYNDROME 2; Hyperphosphatasia with Mental Retardation Syndrome 2; PIGO-RELATED CONDITION
Parent terms: is a hyperphosphatasia with impaired intellectual development syndrome
Evidence codes: IAGP association of genotype and phenotype

Associated genes (1):
- PIGO (phosphatidylinositol glycan anchor biosynthesis class O): implicated, IAGP
